Organism: Xenopus tropicalis
Source: Gene Ontology annotations
Aspect: molecular function
Evidence codes: IBA biological aspect of ancestor

Genes annotated directly: enables, IBA (9):
dapp1, sestd1, plekha1, zfyve1, plekha2, hip1r, zfyve1l, hip1, plekha4

GO term: phosphatidylinositol-3,4-bisphosphate binding
Binding to phosphatidylinositol-3,4-bisphosphate, a derivative of phosphatidylinositol in which the inositol ring is phosphorylated at the 3' and 4' positions.
Identifier: GO:0043325
Parent terms: is a phosphatidylinositol bisphosphate binding
